single-organism transport
Homo sapiens, Harmonizome dataset GO Biological Process Annotations 2015

The directed movement of substances (such as macromolecules, small molecules, ions) into, out of or within a cell, or between cells, or within a multicellular organism by means of some agent such as a transporter or pore, involving a single organism. (Gene Ontology, GO_0044765)

Link: http://amigo.geneontology.org/amigo/term/GO:0044765
Set type: biological process

Genes (2775):
A2M, AAAS, ABAT, ABCA1, ABCA10, ABCA12, ABCA13, ABCA2, ABCA3, ABCA4, ABCA5, ABCA6, ABCA7, ABCA8, ABCA9, ABCB1, ABCB10, ABCB11, ABCB4, ABCB5, ABCB6, ABCB7, ABCB8, ABCB9, ABCC1,
ABCC10, ABCC11, ABCC12, ABCC2, ABCC3, ABCC4, ABCC5, ABCC6, ABCC8, ABCC9, ABCD1, ABCD2, ABCD3, ABCD4, ABCG1, ABCG2, ABCG4, ABCG5, ABCG8, ABL2, ABRA, ACACA, ACACB, ACE, ACHE,
ACKR3, ACO1, ACR, ACSL1, ACSL3, ACSL4, ACSL6, ACTN1, ACTN2, ACTN4, ACVR2B, ADA, ADAMTS8, ADCY1, ADCY2, ADCY3, ADCY4, ADCY5, ADCY6, ADCY7, ADCY8, ADCY9, ADCYAP1, ADGB, ADHFE1,
ADM, ADORA1, ADORA2A, ADORA3, ADRA1A, ADRA2A, ADRB2, AFM, AGAP3, AGR2, AGT, AGTR2, AGXT, AHCYL1, AIM2, AIP, AKAP12, AKAP3, AKAP5, AKAP6, AKR1C1, AKR1C3, AKR1C4, AKT1, AKT2,
AKTIP, ALB, ALDH5A1, ALDOA, ALMS1, ALOX15, ALS2, AMN, AMPH, ANK1, ANK2, ANK3, ANKFY1, ANKH, ANKRD27, ANKRD50, ANO1, ANO10, ANO2, ANO3, ANO4, ANO5, ANO6, ANO7, ANO8,
ANO9, ANXA1, ANXA11, ANXA2, ANXA3, ANXA6, AOC1, AOC3, AP1B1, AP1G1, AP1M1, AP1M2, AP1S1, AP1S2, AP1S3, AP2A1, AP3B1, AP3B2, AP3D1, AP3M1, AP3M2, AP3S1, AP3S2, AP4M1, AP5B1,
AP5M1, AP5S1, AP5Z1, APBA1, APLN, APOA1, APOA2, APOA5, APOB, APOBEC1, APOBR, APOC1, APOC2, APOC3, APOC4, APOD, APOE, APOF, APOH, APOL1, APOL2, APOL3, APOL4, APOL5, APOL6,
APOLD1, APOM, APOO, APP, APRT, AQP1, AQP10, AQP11, AQP2, AQP3, AQP4, AQP5, AQP6, AQP7, AQP8, AQP9, ARCN1, ARF1, ARFGAP1, ARFGAP3, ARFGEF1, ARFGEF2, ARFRP1, ARHGAP21, ARHGAP44,
ARHGEF9, ARL1, ARL3, ARL4C, ARL4D, ARL6, ARL6IP1, ARL6IP5, ARMC1, ARRB1, ARRB2, ARSB, ARV1, ASIC1, ASIC2, ASIC3, ASIC4, ASIC5, ASIP, ATG14, ATG3, ATG4A, ATG4B, ATG4C, ATG4D,
ATL2, ATL3, ATOX1, ATP10A, ATP10B, ATP10D, ATP11A, ATP11B, ATP11C, ATP12A, ATP13A1, ATP13A2, ATP13A3, ATP13A4, ATP13A5, ATP1A1, ATP1A2, ATP1A3, ATP1A4, ATP1B1, ATP1B2, ATP1B3, ATP1B4, ATP2A1, ATP2A2,
ATP2A3, ATP2B1, ATP2B2, ATP2B3, ATP2B4, ATP2C1, ATP2C2, ATP4A, ATP4B, ATP5F1A, ATP5F1B, ATP5F1C, ATP5F1D, ATP5F1E, ATP5MC1, ATP5MC2, ATP5MC3, ATP5ME, ATP5MF, ATP5MG, ATP5MGL, ATP5PB, ATP5PD, ATP5PF, ATP5PO,
ATP6AP1, ATP6AP1L, ATP6V0A1, ATP6V0A2, ATP6V0A4, ATP6V0B, ATP6V0C, ATP6V0D1, ATP6V0D2, ATP6V0E1, ATP6V0E2, ATP6V1A, ATP6V1B1, ATP6V1B2, ATP6V1C1, ATP6V1C2, ATP6V1D, ATP6V1E1, ATP6V1E2, ATP6V1F, ATP6V1G1, ATP6V1G2, ATP6V1G3, ATP6V1H, ATP7A,
ATP7B, ATP8A1, ATP8A2, ATP8B1, ATP8B2, ATP8B3, ATP8B4, ATP9A, ATP9B, AVP, AVPR2, AXL, AZGP1, AZIN2, BAAT, BAIAP3, BAK1, BAX, BBS1, BBS12, BBS2, BBS4, BBS5, BBS7, BCAP29,
BCAP31, BCL2, BCL3, BCL6, BDKRB2, BDNF, BECN1, BECN2, BEST1, BEST2, BEST3, BEST4, BET1, BET1L, BHLHA15, BICD1, BICD2, BICDL1, BID, BLOC1S1, BLOC1S2, BLOC1S3, BLOC1S4, BLOC1S5, BLOC1S6,
BLZF1, BMAL1, BRAF, BRPF3, BRSK1, BRSK2, BSG, BSND, BSPRY, BTK, BTN3A1, BTN3A2, C2CD4A, C2CD4B, C2CD5, CA1, CA12, CA13, CA14, CA2, CA3, CA4, CA5A, CA5B, CA6,
CA7, CA9, CACFD1, CACHD1, CACNA1A, CACNA1B, CACNA1C, CACNA1D, CACNA1E, CACNA1F, CACNA1G, CACNA1H, CACNA1I, CACNA1S, CACNA2D1, CACNA2D2, CACNA2D3, CACNA2D4, CACNB1, CACNB2, CACNB3, CACNB4, CACNG1, CACNG2, CACNG3,
CACNG4, CACNG5, CACNG6, CACNG7, CACNG8, CAD, CADPS, CALCR, CALCRL, CALHM1, CALHM2, CALHM3, CALHM4, CALHM5, CALHM6, CALR, CALU, CAMK2A, CAMK2B, CAMK2G, CANX, CAP1, CARTPT, CASK, CASQ1,
CASQ2, CASR, CATSPER1, CATSPER2, CATSPER3, CATSPER4, CAV1, CAV3, CBLB, CBLIF, CBLN1, CBLN4, CCDC22, CCDC93, CCHCR1, CCKBR, CCL19, CCL21, CCL3, CCL5, CCL8, CCN2, CCND1, CCR1, CCR5,
CCR7, CCS, CCT8L2, CD14, CD209, CD24, CD300LG, CD302, CD36, CD40LG, CD63, CD9, CD93, CDC37, CDC42, CDC42SE1, CDC42SE2, CDC50A, CDC50B, CDC7, CDH17, CDH23, CDK16, CDK2, CDK5,
CDKN1B, CDO1, CDX2, CEACAM4, CEBPE, CELSR2, CEP131, CEP57, CERK, CERT1, CETP, CFD, CFHR4, CFL1, CFTR, CHAT, CHCHD4, CHERP, CHGA, CHI3L1, CHIC2, CHKA, CHM, CHMP1A, CHMP1B,
CHMP2A, CHMP2B, CHMP4A, CHMP4B, CHMP4C, CHMP5, CHMP6, CHMP7, CHP1, CHRFAM7A, CHRM1, CHRM3, CHRM5, CHRNA1, CHRNA10, CHRNA2, CHRNA3, CHRNA4, CHRNA5, CHRNA6, CHRNA9, CHRNB1, CHRNB2, CHRNB3, CHRNB4,
CHRND, CHRNE, CHRNG, CHUK, CILK1, CKLF, CLCA1, CLCA2, CLCA4, CLCC1, CLCN1, CLCN2, CLCN3, CLCN4, CLCN5, CLCN6, CLCN7, CLCNKA, CLCNKB, CLDN10, CLDN15, CLDN16, CLEC4M, CLIC1, CLIC2,
CLIC3, CLIC4, CLIC5, CLIC6, CLINT1, CLIP1, CLIP3, CLN3, CLN8, CLNS1A, CLTA, CLTC, CLU, CNGA1, CNGA2, CNGA3, CNGA4, CNGB1, CNGB3, CNIH4, CNNM1, CNNM2, CNNM3, CNNM4, CNTN2,
CNTNAP1, COA6, COG1, COG2, COG3, COG4, COG5, COG6, COG7, COMMD1, COMMD3, COMMD9, COPA, COPB1, COPB2, COPE, COPG1, COPG2, COPS5, COPZ1, CORO1A, CORO1C, COX10, COX11, COX15,
COX17, COX4I1, COX4I2, COX5A, COX5B, COX6A1, COX6A2, COX6B1, COX6B2, COX6C, COX7A1, COX7A2, COX7A2L, COX7B, COX7B2, COX7C, COX8A, COX8C, COXFA4, CP, CPLANE2, CPLX1, CPLX2, CPLX3, CPLX4,
CPT1A, CPT1B, CPT2, CPTP, CRABP2, CRACR2A, CRACR2B, CREB1, CREB3L2, CRHBP, CRHR1, CROT, CRYM, CSE1L, CSF2, CSN2, CSN3, CSNK1A1, CSNK1A1L, CTNNB1, CTNS, CUBN, CUL3, CUL5, CUTC,
CXADR, CXCL10, CXCL8, CXCR1, CXCR2, CYB561, CYB5A, CYB5R4, CYBB, CYBRD1, CYCS, CYGB, CYP27B1, CYP7A1, CYP7B1, CYSLTR1, CYTH3, DAG1, DCLK1, DCTN1, DCTN2, DDC, DDIT3, DDOST, DDR1,
DENND1A, DENND2A, DENND3, DENND5A, DERL1, DERL2, DHODH, DISP1, DMAC2L, DMTN, DNAJC19, DNAJC5, DNAJC6, DNLZ, DNM1, DNM2, DOC2A, DOC2B, DOP1B, DPY30, DPYSL2, DRD1, DRD2, DRD3, DRD4,
DTNBP1, DUSP16, DVL1, DYNC1I1, DYNC2H1, EBP, EDN1, EDN3, EDNRA, EDNRB, EEA1, EGF, EGR2, EHD1, EHD2, EHD3, EHD4, EIF2AK3, EIF5A, EIF6, ELANE, ELMO3, ELMOD1, ELMOD2, ELMOD3,
EMB, EMP2, ENG, ENPP1, ENPP3, ENTR1, EPG5, EPS15, EQTN, ERBB4, ERBIN, ERC1, ERGIC1, ERO1A, ERP29, ESYT1, ESYT2, ESYT3, EVI5, EXOC1, EXOC2, EXOC3, EXOC3L1, EXOC3L2, EXOC3L4,
EXOC5, EXOC7, EZR, F11R, F13A1, F2R, F2RL1, F5, F8, FABP1, FABP3, FABP5, FABP6, FAM3B, FBLN5, FBXO7, FCER1A, FCER1G, FCGRT, FFAR1, FFAR4, FGA, FGB, FGF10, FGF2,
FGF7, FGF9, FGFR2, FGG, FHIP1B, FIS1, FKBP1A, FKBP1B, FKBP4, FLNA, FLVCR1, FLVCR2, FN1, FNBP1L, FOLR1, FOLR2, FOLR3, FOXB1, FOXP1, FTH1, FTHL17, FTL, FTMT, FURIN, FXN,
FXYD1, FXYD2, FXYD3, FXYD4, FXYD5, FXYD7, FYB1, FYCO1, FYN, FYRD1, FZD4, G6PC1, G6PC2, G6PC3, GABARAP, GABARAPL2, GABRA1, GABRA2, GABRA3, GABRA4, GABRA5, GABRA6, GABRB1, GABRB2, GABRB3,
GABRD, GABRE, GABRG1, GABRG2, GABRG3, GABRP, GABRQ, GABRR1, GABRR2, GABRR3, GAD1, GAD2, GAL, GAR1, GAS6, GATA2, GATA3, GBF1, GC, GCC1, GCC2, GCGR, GCK, GCKR, GCNT3,
GDAP1, GET3, GFER, GH1, GHRH, GHRHR, GHRL, GHSR, GIPC1, GJA1, GJA10, GJA3, GJA4, GJA5, GJA8, GJB2, GJB3, GJC1, GJC2, GJD2, GJD3, GLE1, GLRA1, GLRA2, GLRA3,
GLRA4, GLRB, GLS, GLS2, GLTP, GLUL, GM2A, GNPTAB, GOLGA1, GOLGA3, GOLGA4, GOLGA5, GOLGA7, GOLPH3, GOPC, GOSR1, GOSR2, GOT2, GP2, GPAM, GPAT4, GPD1, GPIHBP1, GPLD1, GPM6A,
GPR119, GPR143, GPR155, GPRASP1, GRB2, GRIA1, GRIA2, GRIA3, GRIA4, GRID1, GRID2, GRIK1, GRIK2, GRIK3, GRIK4, GRIK5, GRIN1, GRIN2A, GRIN2B, GRIN2C, GRIN2D, GRIN3A, GRIN3B, GRK2, GRK3,
GRK4, GRM2, GRM4, GRM7, GRPEL1, GRPEL2, GSK3B, GUCA1B, GUCA2B, GUK1, GULP1, HABP4, HAP1, HAS2, HBB, HBD, HBE1, HBG1, HBG2, HBM, HBQ1, HBZ, HCK, HCN1, HCN2,
HCN3, HCN4, HDAC6, HDLBP, HEPH, HEPHL1, HES1, HFE, HGF, HGS, HGSNAT, HHEX, HIF1A, HIKESHI, HK1, HK2, HK3, HMGXB4, HMOX1, HMOX2, HNF1A, HNF1B, HOMER3, HOOK1, HOOK2,
HOOK3, HPN, HPS1, HPS4, HPX, HRG, HRH2, HRH3, HSP90AA1, HSPA4, HSPA5, HSPA8, HSPA9, HTR1B, HTR2A, HTR2B, HTR2C, HTR3A, HTR3B, HTR3C, HTR3D, HTR3E, HTT, HVCN1, HYAL2,
IBTK, ICA1, ICAM5, ICMT, IFNG, IFT122, IFT140, IFT20, IFT27, IFT43, IFT46, IFT52, IFT54, IFT56, IFT57, IFT70A, IFT70B, IFT74, IFT81, IGF1, IGF2, IL1RAPL1, IL1RN, IL6, ILDR2,
ING1, INHBA, INPP5K, INS, IP6K2, IPCEF1, IPO11, IPO13, IPO5, IPO7, IPO9, IREB2, IRF8, ITGA2B, ITGAV, ITGB1, ITGB3, ITPR1, ITPR2, ITPR3, ITSN1, JAGN1, JAK2, JAK3, JHY,
JPH1, JPH2, JPH3, JPH4, JUN, KATNB1, KCNA1, KCNA10, KCNA2, KCNA3, KCNA4, KCNA5, KCNA6, KCNA7, KCNAB1, KCNAB2, KCNAB3, KCNB1, KCNB2, KCNC1, KCNC2, KCNC3, KCNC4, KCND1, KCND2,
KCND3, KCNE1, KCNE2, KCNE3, KCNE4, KCNE5, KCNF1, KCNG1, KCNG2, KCNG3, KCNG4, KCNH1, KCNH2, KCNH3, KCNH4, KCNH5, KCNH6, KCNH7, KCNH8, KCNIP1, KCNIP2, KCNIP3, KCNIP4, KCNJ1, KCNJ10,
KCNJ11, KCNJ12, KCNJ13, KCNJ14, KCNJ15, KCNJ16, KCNJ2, KCNJ3, KCNJ4, KCNJ5, KCNJ6, KCNJ8, KCNJ9, KCNK1, KCNK10, KCNK12, KCNK13, KCNK15, KCNK16, KCNK17, KCNK18, KCNK2, KCNK3, KCNK4, KCNK5,
KCNK6, KCNK7, KCNK9, KCNMA1, KCNMB1, KCNMB2, KCNMB3, KCNMB4, KCNN1, KCNN2, KCNN3, KCNN4, KCNQ1, KCNQ2, KCNQ3, KCNQ4, KCNQ5, KCNS1, KCNS2, KCNS3, KCNT1, KCNT2, KCNU1, KCNV1, KCNV2,
KIF13A, KIF13B, KIF14, KIF16B, KIF1A, KIF1B, KIF1C, KIF3A, KIF3B, KIF3C, KIF4A, KIF5A, KIF5B, KIF5C, KIFAP3, KIFBP, KISS1R, KIT, KLC1, KLC2, KLC3, KLF15, KLHL12, KLHL20, KLHL3,
KLRF2, KNG1, KPNA1, KPNA2, KPNA3, KPNA4, KPNA5, KPNA6, KPNA7, KPNB1, KRT18, LACRT, LAMP1, LAMP2, LASP1, LAT, LAT2, LAX1, LBP, LCA5, LCAT, LCK, LCN1, LCN12, LCN2,
LCP2, LDLR, LDLRAP1, LEFTY2, LEP, LGI3, LHFPL5, LILRB1, LIN7A, LIN7B, LIN7C, LIPC, LIPG, LLGL1, LLGL2, LMAN1, LMAN2, LMAN2L, LMBRD1, LMF1, LMNA, LMTK2, LONP2, LOXHD1, LRBA,
LRP1, LRP6, LRPPRC, LRRC26, LRRC38, LRRC52, LRRC55, LRRC8A, LRRC8B, LRRC8C, LRRC8D, LRRC8E, LRSAM1, LTBP2, LTBP4, LTF, LY6E, LYN, LYST, M6PR, MACF1, MAFA, MAGT1, MAL, MAOA,
MAP1B, MAP1S, MAP2K1, MAPK1, MAPK9, MAPT, MARCO, MB, MC4R, MCL1, MCM3AP, MCOLN1, MCOLN2, MCOLN3, MCU, MCUB, MCUR1, MECP2, MED1, MELTF, MERTK, MFF, MFN2, MFSD1, MFSD2A,
MFSD6, MFSD8, MGARP, MGRN1, MIA3, MICAL3, MICALL1, MICALL2, MICU1, MICU2, MILR1, MIP, MITD1, MKKS, MLC1, MLPH, MMGT1, MMP7, MMRN1, MOGAT2, MON2, MPC1, MPC1L, MPC2, MPPE1,
MREG, MRGPRX2, MRPL18, MRS2, MS4A12, MS4A2, MSR1, MT-ATP6, MT-ATP8, MT-CO1, MT-CO2, MT-CO3, MT-CYB, MT3, MTERF4, MTM1, MTMR6, MTTP, MTX1, MTX2, MTX3, MYADM, MYB, MYC, MYH10,
MYL12A, MYO10, MYO18A, MYO1B, MYO1C, MYO1D, MYO1F, MYO1G, MYO5A, MYO5B, MYO6, MYO7A, NAGPA, NALCN, NAPA, NAPG, NBAS, NBEA, NBEAL2, NCBP2, NCF1, NCKIPSD, NCOA1, NCS1, NDE1,
NDEL1, NDUFA13, NDUFA9, NECAB3, NECTIN1, NEDD4, NEDD4L, NEFL, NEFM, NEURL1, NEUROD1, NFATC1, NFKBIA, NFKBIE, NGB, NHERF1, NHERF4, NIPA1, NIPA2, NIPAL1, NIPAL2, NIPAL3, NIPAL4, NISCH, NKD2,
NLGN1, NLRC4, NLRP3, NMB, NMD3, NME7, NMU, NMUR1, NMUR2, NNT, NOC2L, NOD2, NOL3, NOL6, NOP58, NOTCH1, NOTCH2, NOX1, NOX5, NPC1, NPC1L1, NPC2, NPFF, NPPB, NPR1,
NPR3, NPTX1, NPY, NPY2R, NR1H3, NR1I2, NRBP1, NRXN1, NRXN2, NRXN3, NSF, NSMAF, NTRK2, NUP107, NUP133, NUP153, NUP155, NUP160, NUP188, NUP205, NUP210, NUP214, NUP35, NUP37, NUP42,
NUP43, NUP50, NUP54, NUP58, NUP62, NUP85, NUP88, NUP93, NUP98, NUS1, NUTF2, NXF1, NXF3, NXT1, OAZ3, OCA2, OGA, OLFM2, OPA1, OPHN1, OPRD1, OPRM1, OPTN, OR1D2, ORAI1,
ORAI3, OS9, OSBP, OSBP2, OSBPL10, OSBPL11, OSBPL1A, OSBPL2, OSBPL3, OSBPL5, OSBPL6, OSBPL7, OSBPL8, OSBPL9, OSTM1, OTOF, OXTR, P2RX1, P2RX2, P2RX3, P2RX4, P2RX5, P2RX6, P2RX7, P2RY12,
P2RY4, P2RY6, PABPN1, PACS1, PACS2, PACSIN1, PAFAH1B1, PAK1, PALM, PAM16, PAN3, PANX1, PANX2, PANX3, PARD3, PARK7, PCLO, PCM1, PCSK4, PCSK5, PCSK6, PCSK9, PCTP, PCYOX1, PDE2A,
PDGFA, PDGFB, PDIA3, PDIA4, PDIA6, PDPN, PDX1, PDZD11, PDZK1, PEA15, PECAM1, PEX1, PEX10, PEX12, PEX14, PEX16, PEX19, PEX2, PEX26, PEX3, PEX5, PEX5L, PEX6, PEX7, PF4,
PFN1, PGAP1, PHAX, PHETA1, PHETA2, PHIP, PI4K2A, PICALM, PICK1, PIEZO1, PIEZO2, PIGR, PIK3C2A, PIK3C3, PIK3CD, PIK3CG, PIK3R1, PIK3R4, PIKFYVE, PIP5K1A, PIP5K1C, PITPNA, PITPNB, PITPNC1, PITPNM1,
PITPNM3, PKD1, PKD1L1, PKD1L2, PKD1L3, PKD2, PKD2L1, PKD2L2, PKDREJ, PLA2G10, PLA2G1B, PLA2G3, PLA2G4A, PLA2G4F, PLA2G5, PLAT, PLCD4, PLCG2, PLCZ1, PLD2, PLD4, PLEK, PLEKHA8, PLG, PLIN2,
PLLP, PLN, PLP2, PLTP, PML, PMPCA, PMPCB, PNLIP, PNP, PNPLA8, PNPT1, POFUT3, POLA2, POLDIP3, POLR2D, POM121, POU2F2, PPARA, PPARD, PPARG, PPAT, PPBP, PPFIA1, PPFIA2, PPFIA3,
PPFIA4, PPIA, PPP1R10, PPP3CA, PPP3CB, PPT1, PPY, PRAF2, PREB, PRELID1, PRELID2, PRELID3A, PRELID3B, PRF1, PRICKLE1, PRKAA2, PRKAB2, PRKACA, PRKACB, PRKACG, PRKAG2, PRKAG3, PRKAR1A, PRKAR1B, PRKAR2A,
PRKAR2B, PRKCB, PRKCE, PRKCI, PRKCZ, PRKD1, PRKG2, PRKN, PRL, PRLR, PROS1, PRSS12, PSAP, PSEN1, PSEN2, PTCH1, PTGER3, PTGES2, PTPRC, PTPRN, PTTG1IP, PUM1, RAB10, RAB11A, RAB11B,
RAB11FIP1, RAB11FIP2, RAB11FIP3, RAB11FIP5, RAB12, RAB13, RAB14, RAB15, RAB17, RAB1A, RAB1B, RAB25, RAB26, RAB27A, RAB27B, RAB29, RAB2A, RAB31, RAB32, RAB33B, RAB34, RAB35, RAB37, RAB38, RAB3A,
RAB3B, RAB3C, RAB3D, RAB3IP, RAB40A, RAB40AL, RAB40B, RAB40C, RAB41, RAB43, RAB4B, RAB5A, RAB5B, RAB5C, RAB6A, RAB6B, RAB6C, RAB7A, RAB7B, RAB8A, RAB8B, RAB9A, RAB9B, RABGEF1, RACGAP1,
RAE1, RAF1, RALA, RAMP1, RAMP2, RAMP3, RAN, RANBP17, RANBP2, RANGRF, RAPGEF4, RARA, RARB, RARG, RASA3, RASEF, RASGRP1, RASSF9, RBM22, RBP4, RBPJ, RBSN, REEP2, REP15, RER1,
RERE, REST, RFT1, RFTN1, RFTN2, RGP1, RGPD1, RGPD2, RGPD3, RGPD4, RGPD8, RHAG, RHBG, RHCE, RHCG, RHD, RHOB, RHOBTB3, RHOD, RHOT1, RHOT2, RIC1, RILP, RIMS1, RIMS2,
RIMS3, RIMS4, RINT1, RNF126, RNF19B, ROPN1B, RP2, RPAIN, RPGR, RPH3A, RPH3AL, RPL10, RPL10A, RPL11, RPL12, RPL13, RPL13A, RPL14, RPL15, RPL18, RPL18A, RPL19, RPL21, RPL22, RPL23,
RPL23A, RPL24, RPL26, RPL26L1, RPL27, RPL27A, RPL28, RPL29, RPL3, RPL30, RPL31, RPL32, RPL34, RPL35, RPL35A, RPL36, RPL36A, RPL37, RPL37A, RPL38, RPL39, RPL3L, RPL4, RPL41, RPL5,
RPL6, RPL7, RPL7A, RPL8, RPL9, RPLP0, RPLP1, RPLP2, RPN1, RPN2, RPS10, RPS11, RPS12, RPS13, RPS14, RPS15, RPS15A, RPS16, RPS17, RPS18, RPS19, RPS2, RPS20, RPS21, RPS23,
RPS24, RPS25, RPS27, RPS27A, RPS28, RPS29, RPS3, RPS3A, RPS4X, RPS4Y1, RPS5, RPS6, RPS7, RPS8, RPS9, RPSA, RTN2, RTP3, RTP4, RXRA, RXRB, RXRG, RYR1, RYR2, RYR3,
S100A12, S100A13, S100A6, SAMM50, SAR1B, SARAF, SCAMP1, SCAMP2, SCAMP3, SCAMP5, SCARA5, SCARB1, SCARB2, SCFD1, SCG2, SCG3, SCIN, SCN10A, SCN11A, SCN1A, SCN1B, SCN2A, SCN2B, SCN3A, SCN3B,
SCN4A, SCN4B, SCN5A, SCN7A, SCN8A, SCN9A, SCNN1A, SCNN1B, SCNN1D, SCNN1G, SCO1, SCO2, SCP2, SCRIB, SCRN1, SCRN2, SCRN3, SCT, SCYL1, SCYL2, SDAD1, SDCBP, SDF4, SEC11A, SEC11C,
SEC13, SEC22A, SEC22B, SEC22C, SEC23A, SEC23B, SEC24A, SEC24B, SEC24C, SEC24D, SEC31A, SEC61A1, SEC61B, SEC61G, SEC62, SEC63, SEH1L, SELENOK, SELENOS, SELP, SERINC1, SERINC2, SERINC3, SERINC5, SERPINA1,
SERPINA5, SERPINA7, SERPINE1, SERPINE2, SERPINF2, SERPING1, SESN2, SFTPA1, SFXN1, SFXN2, SFXN3, SFXN4, SFXN5, SGK1, SGK2, SGSM2, SGSM3, SH3BP4, SH3D19, SH3GL2, SHROOM2, SIDT1, SIDT2, SIGMAR1, SIX2,
SIX3, SLC10A1, SLC10A2, SLC10A3, SLC10A4, SLC10A5, SLC10A6, SLC10A7, SLC11A1, SLC11A2, SLC12A1, SLC12A2, SLC12A3, SLC12A4, SLC12A5, SLC12A6, SLC12A7, SLC12A8, SLC12A9, SLC13A1, SLC13A2, SLC13A3, SLC13A4, SLC13A5, SLC14A1,
SLC14A2, SLC15A1, SLC15A2, SLC15A3, SLC15A4, SLC15A5, SLC16A1, SLC16A10, SLC16A11, SLC16A12, SLC16A13, SLC16A14, SLC16A2, SLC16A3, SLC16A4, SLC16A5, SLC16A6, SLC16A7, SLC16A8, SLC16A9, SLC17A1, SLC17A2, SLC17A3, SLC17A4, SLC17A5,
SLC17A6, SLC17A7, SLC17A8, SLC17A9, SLC18A1, SLC18A2, SLC18A3, SLC18B1, SLC19A1, SLC19A2, SLC19A3, SLC1A1, SLC1A2, SLC1A3, SLC1A4, SLC1A5, SLC1A6, SLC1A7, SLC20A1, SLC20A2, SLC22A1, SLC22A10, SLC22A11, SLC22A12, SLC22A13,
SLC22A14, SLC22A15, SLC22A16, SLC22A17, SLC22A2, SLC22A20P, SLC22A23, SLC22A24, SLC22A25, SLC22A3, SLC22A4, SLC22A5, SLC22A6, SLC22A7, SLC22A8, SLC22A9, SLC23A1, SLC23A2, SLC23A3, SLC24A1, SLC24A2, SLC24A3, SLC24A4, SLC24A5, SLC25A1,
SLC25A10, SLC25A11, SLC25A12, SLC25A13, SLC25A14, SLC25A15, SLC25A16, SLC25A17, SLC25A18, SLC25A19, SLC25A20, SLC25A21, SLC25A22, SLC25A23, SLC25A24, SLC25A25, SLC25A26, SLC25A28, SLC25A29, SLC25A3, SLC25A30, SLC25A31, SLC25A32, SLC25A33, SLC25A36,
SLC25A37, SLC25A4, SLC25A40, SLC25A41, SLC25A42, SLC25A43, SLC25A44, SLC25A45, SLC25A47, SLC25A48, SLC25A5, SLC25A6, SLC26A1, SLC26A10P, SLC26A11, SLC26A2, SLC26A3, SLC26A4, SLC26A5, SLC26A6, SLC26A7, SLC26A8, SLC26A9, SLC27A1, SLC27A2,
SLC27A4, SLC27A5, SLC27A6, SLC28A1, SLC28A2, SLC28A3, SLC29A1, SLC29A2, SLC29A3, SLC29A4, SLC2A1, SLC2A10, SLC2A11, SLC2A12, SLC2A13, SLC2A14, SLC2A2, SLC2A3, SLC2A4, SLC2A5, SLC2A6, SLC2A7, SLC2A8, SLC2A9, SLC30A1,
SLC30A10, SLC30A2, SLC30A3, SLC30A4, SLC30A5, SLC30A6, SLC30A7, SLC30A8, SLC30A9, SLC31A1, SLC31A2, SLC32A1, SLC33A1, SLC33A2, SLC34A1, SLC34A2, SLC34A3, SLC35A1, SLC35A2, SLC35A3, SLC35A4, SLC35A5, SLC35B1, SLC35B2, SLC35B3,
SLC35B4, SLC35C1, SLC35D1, SLC35D2, SLC35D3, SLC35F3, SLC35G1, SLC36A1, SLC36A2, SLC36A3, SLC36A4, SLC37A1, SLC37A2, SLC37A3, SLC37A4, SLC38A1, SLC38A10, SLC38A11, SLC38A2, SLC38A3, SLC38A4, SLC38A5, SLC38A6, SLC38A7, SLC38A8,
SLC38A9, SLC39A1, SLC39A10, SLC39A11, SLC39A12, SLC39A13, SLC39A14, SLC39A2, SLC39A3, SLC39A4, SLC39A5, SLC39A6, SLC39A7, SLC39A8, SLC39A9, SLC3A1, SLC3A2, SLC40A1, SLC41A1, SLC41A2, SLC41A3, SLC43A1, SLC43A2, SLC43A3, SLC44A1,
SLC44A2, SLC44A3, SLC44A4, SLC44A5, SLC45A3, SLC46A1, SLC46A2, SLC46A3, SLC47A1, SLC47A2, SLC48A1, SLC49A3, SLC4A1, SLC4A10, SLC4A11, SLC4A2, SLC4A3, SLC4A4, SLC4A5, SLC4A7, SLC4A8, SLC4A9, SLC50A1, SLC51A, SLC51B,
SLC52A1, SLC52A2, SLC52A3, SLC5A1, SLC5A10, SLC5A11, SLC5A12, SLC5A2, SLC5A4, SLC5A5, SLC5A6, SLC5A7, SLC5A8, SLC5A9, SLC60A1, SLC60A2, SLC61A1, SLC66A1, SLC67A1, SLC67A2, SLC6A1, SLC6A11, SLC6A12, SLC6A13, SLC6A14,
SLC6A15, SLC6A16, SLC6A17, SLC6A18, SLC6A19, SLC6A2, SLC6A20, SLC6A3, SLC6A4, SLC6A5, SLC6A6, SLC6A7, SLC6A8, SLC6A9, SLC71A1, SLC71A2, SLC75A1, SLC7A1, SLC7A10, SLC7A11, SLC7A13, SLC7A14, SLC7A2, SLC7A3, SLC7A4,
SLC7A5, SLC7A6, SLC7A7, SLC7A8, SLC7A9, SLC8A1, SLC8A2, SLC8A3, SLC8B1, SLC9A1, SLC9A2, SLC9A3, SLC9A4, SLC9A5, SLC9A6, SLC9A7, SLC9A8, SLC9A9, SLC9B1, SLC9B2, SLC9C1, SLC9C2, SLC9D1, SLCO1A2, SLCO1B1,
SLCO1B3, SLCO1C1, SLCO2A1, SLCO2B1, SLCO3A1, SLCO4A1, SLCO4C1, SLN, SMAD2, SMDT1, SMPD3, SMURF1, SNAP23, SNAP25, SNAP29, SNAPIN, SNCA, SNCG, SNF8, SNPH, SNUPN, SNX1, SNX16, SNX17, SNX18,
SNX19, SNX2, SNX27, SNX3, SNX33, SNX4, SNX5, SNX6, SNX8, SNX9, SOAT1, SOAT2, SOD1, SORBS1, SORL1, SORT1, SPAG9, SPARC, SPAST, SPCS1, SPCS2, SPCS3, SPESP1, SPG7, SPIRE1,
SPNS1, SPNS2, SPNS3, SPRN, SPTBN1, SPTBN5, SPX, SQSTM1, SRC, SRCIN1, SRGN, SRI, SRP14, SRP19, SRP54, SRP68, SRP72, SRP9, SRPRA, SRPRB, SSNA1, SSR1, SSR2, SSR3, SSR4,
SSX2IP, STAM, STAM2, STAR, STARD10, STARD3, STARD4, STARD5, STARD6, STAT3, STAT5A, STAT5B, STATH, STEAP1, STEAP1B, STEAP2, STEAP3, STEAP4, STIM1, STIM2, STOML2, STON2, STRA6, STRADA, STRADB,
STX10, STX11, STX12, STX16, STX17, STX18, STX1A, STX2, STX4, STX5, STX6, STX8, STXBP1, STXBP2, STXBP3, STXBP4, STXBP5, STXBP5L, STYX, SURF1, SURF4, SV2A, SV2B, SV2C, SVBP,
SVOP, SVOPL, SYCN, SYK, SYN1, SYN2, SYN3, SYNGR1, SYNGR2, SYNJ1, SYS1, SYT1, SYT10, SYT11, SYT12, SYT13, SYT14, SYT16, SYT17, SYT2, SYT3, SYT4, SYT5, SYT6, SYT7,
SYT8, SYT9, SYTL1, SYTL2, SYTL3, SYTL4, SYTL5, TACR2, TAF7, TAOK2, TAP1, TAP2, TAPBP, TBC1D10A, TBC1D10B, TBC1D10C, TBC1D14, TBC1D17, TBC1D20, TBC1D5, TBCD, TBX3, TC2N, TCF7L2, TCIRG1,
TCN1, TCN2, TESC, TEX261, TF, TFR2, TFRC, TG, TGFB1, TGFB2, TGFB3, TGM2, TH, THBS1, THOC2, TIMM10, TIMM10B, TIMM13, TIMM17A, TIMM17B, TIMM21, TIMM22, TIMM23, TIMM44, TIMM50,
TIMM8A, TIMM8B, TIMM9, TIMP1, TINAGL1, TJP2, TLN1, TLR2, TMC1, TMC2, TMC3, TMC4, TMC5, TMC6, TMC7, TMC8, TMCO6, TMED10, TMED2, TMED9, TMEM115, TMEM165, TMEM266, TMEM37, TMEM38A,
TMEM38B, TMEM63A, TMEM63B, TMEM63C, TMEM79, TMF1, TMSB4X, TNF, TNFAIP2, TNFSF13B, TNP2, TNPO1, TNPO3, TOB1, TOM1, TOMM20, TOMM20L, TOMM22, TOMM34, TOMM40, TOMM40L, TOMM5, TOMM6, TOMM7, TOMM70,
TOR1A, TP53, TP73, TPCN1, TPCN2, TPD52, TPR, TPT1, TPTE, TPTE2, TRAF3IP2, TRAK1, TRAK2, TRAM1, TRAPPC1, TRAPPC10, TRAPPC2, TRAPPC2L, TRAPPC4, TRAPPC8, TRDN, TREM1, TRIAP1, TRIM27, TRIM36,
TRIM72, TRIM9, TRIP11, TRNT1, TRPA1, TRPC1, TRPC3, TRPC4, TRPC4AP, TRPC5, TRPC6, TRPC7, TRPM1, TRPM2, TRPM3, TRPM4, TRPM5, TRPM6, TRPM7, TRPM8, TRPS1, TRPV1, TRPV2, TRPV3, TRPV4,
TRPV5, TRPV6, TSC1, TSC2, TSC22D3, TSG101, TSPAN1, TSPO, TSPOAP1, TST, TTC21B, TTN, TTPA, TTR, TTYH1, TTYH2, TTYH3, TUB, TUBA1A, TUBA1B, TUBA1C, TUBA4A, TUBB, TUBB1, TUBB2A,
TUBB2B, TUBB3, TUBB4A, TUBB4B, TUBB6, TULP1, TUSC2, TUSC3, TXLNA, TXNDC5, TXNIP, TYRO3, UBA52, UBB, UBC, UBE2O, UBE2Q1, UBE3A, UCHL1, UCN, UCP1, UCP2, UCP3, UGT8, ULK1,
UMPS, UNC119, UNC119B, UNC13A, UNC13B, UNC13C, UNC13D, UNC79, UNC80, UPK3A, UPRT, UQCR10, UQCR11, UQCRC1, UQCRFS1, UQCRH, UQCRQ, USE1, USF2, USO1, USP6NL, UVRAG, UXT, VAMP1, VAMP2,
VAMP3, VAMP4, VAMP5, VAMP7, VAMP8, VAPA, VAPB, VCL, VCP, VDAC1, VDAC2, VDAC3, VDR, VEGFA, VEGFB, VEGFC, VEGFD, VGF, VIP, VIPAS39, VLDLR, VMP1, VPS13A, VPS13C, VPS13D,
VPS16, VPS25, VPS26A, VPS26B, VPS28, VPS29, VPS35, VPS35L, VPS36, VPS37A, VPS37B, VPS37C, VPS37D, VPS41, VPS4A, VPS4B, VPS51, VPS53, VPS54, VPS9D1, VTA1, VTCN1, VTI1A, VTI1B, VWF,
WAS, WASHC1, WASHC2A, WASHC2C, WASHC4, WASHC5, WASL, WDFY3, WDFY4, WDR1, WDR19, WDR35, WFS1, WHAMM, WNK1, WNK4, WNT7A, WRN, WWP1, XBP1, XCL1, XCR1, XDH, XK, XPO1,
XPO5, XPO6, XPO7, XPOT, YES1, YKT6, YWHAB, YWHAE, YWHAG, YWHAQ, YWHAZ, ZACN, ZC3H11A, ZC3H3, ZDHHC13, ZDHHC17, ZDHHC3, ZFAND2B, ZFAND6, ZFYVE16, ZFYVE9, ZP2, ZP3, ZP4, ZW10
